# Fundus coloboma

Organism: Homo sapiens
Source: Enrichr library DisGeNET
Set type: genes associated with a disease
Resource: https://www.disgenet.org

Genes (36):
ACTB B3GLCT BCOR BMP4 C12orf57 CC2D2A CEP290 CHD7 CLDN19 GDF3 HHAT INPP5E KDM2B KIAA0586 NAA10 PAX2 PAX6 PIGL PORCN RBP4 RPE RPGRIP1L SALL1 SALL2 SALL4
SEMA3E SHH TBX22 TFAP2A TMEM138 TMEM216 TMEM231 TMEM237 TMEM67 YAP1 ZNF423
